GOBP_NEGATIVE_REGULATION_OF_CELL_COMMUNICATION
Mus musculus, MSigDB 2026.2.Mm, GO biological process

negative regulation of cell communication

Exact source: GO:0010648

Members (1676):
Adamts12, Src, Angpt1, Tns2, Ppp6c, Arrdc3, Prkcd, Paqr3, Insig2, Cpne1, Uaca, Ndufc2, Fzd9, Nkd2, Stat1, Dmd, Errfi1, Ptch2, Sox10, Dkk3, Brap, Egfl7, Mad2l1bp, Dlg1, Map4k4,
Trim72, Sh3rf2, Parp1, a, Stau2, Xbp1, Sulf1, Ucn2, Ppp2ca, Hadh, Chrdl1, Tcf21, Ptpro, Fbxo7, Lmo3, Psen2, Map2k1, Il17a, Isl1, Nlrp12, Acod1, Hyal2, Grk3, Cdk11b, Mosmo,
Chrna9, Axin1, Eif4e2, Pcbp2, Arrb1, Mir423, Cptp, Gprasp1, Grk6, Sarm1, Lats2, Prkar2b, Hhip, Insig1, Sar1b, Blvrb, Spink1, Bak1, Grem1, Nme5, Sgk3, Rad54b, Oprk1, Ace2, Abl2,
Xiap, Prmt2, Lonp1, Ptpn5, Ubqln1, Triap1, Abhd17a, Epo, Inpp5a, Usp10, Slc2a10, Ttll12, Ptprj, Trib1, Otop1, Atm, Bok, Smpdl3a, Uts2, Irgm2, Emd, Fstl4, Pbld2, Nrg1, Sting1,
Dynlt1b, Rgs20, Grk1, Dhx58, Rfng, Lag3, Ppp1r10, Ppia, Itfg2, Cd86, Wfikkn2, Pde8a, Rb1cc1, Htr1b, Ucma, Gstp3, Palm, Hif1a, Rnf170, Stxbp5l, Trim33, Mnt, Treml1, Itch, Nppa,
Barx1, Sox30, Mmp3, Zfyve28, Ube2n, Grk5, Bambi, 2210016L21Rik, Tob1, Wnt5a, Isg15, Nrp1, Ints9, Edn2, Cd2ap, C1qbp, Cpe, Slc8a3, Mad1l1, Egln1, Ddrgk1, Esr2, Mfhas1, Dlc1, Lrp1,
Brms1, Mup2, Kcnj11, Snx5, Chrd, Pde3a, Phactr4, Chac1, Nanos3, Kdm1a, Thbs1, Rasl11b, Tlr6, Pde4a, Hspa5, Pycr1, Mlxipl, Prkdc, Eif3a, Ift122, Wnt7b, Plcl2, Gli2, Grp, Naip1,
Prkca, Eya1, Grem2, Cnot9, Akt3, Traf1, Sirt7, Hipk2, Zgpat, Usp15, Serpine1, Cd200, Zfp451, Parl, Gm45837, Sstr4, Hmgcr, Wwtr1, Sirt2, Shank2, Gclc, Mapt, Il11, Slit3, Sav1,
Ccn3, Phb2, Nck2, Hmga2, Dyrk3, Npy2r, Srebf1, Cnot7, Hells, Nfkbid, Phf14, Nagk, Cdk5rap3, Lemd3, Pebp1, Bcl2l1, Pde5a, Itpripl1, Inppl1, Cul3, Tbc1d7, Trim15, Smpdl3b, Bmf, Adcy8,
Syngap1, Itga6, Rgs16, Atxn3, Ptpn6, Sh2b3, Pam16, Rab7b, Tpbgl, Cidea, Dapk1, Rest, Azi2, Rcan1, Arhgap35, Ripk2, Kctd10, Tnfsf4, Trim65, Dlk2, Asah2, Znrf3, Sigirr, Lrp2, Aida,
Spred2, Hic1, Sirt1, Rgs17, Slc24a2, Npff, Sac3d1, Htt, Sinhcaf, Cd72, Arr3, Kif26a, Mbip, Ripk1, Rab11fip3, Htra1, Il6, Csnk1e, Pea15a, Colq, Tmbim6, Ucn, Wnk1, Rgs8, Arhgap25,
Crim1, Sost, Il1b, Rnf113a1, Cbs, Tut4, Gprc5a, Cav3, Plk2, Syt4, Dcn, Igfbp5, Rnf7, Sirt4, Homer2, Bank1, Lyplal1, Uchl1, Trap1, Rfx4, Usp49, Bmp4, Inhbb, Taf3, Mad2l2,
Psca, Gba1, Rasa3, Ift80, Sag, Cnmd, Mapkap1, Hjv, Cnot3, Snx1, Pdcd1lg2, Cul5, Ulk3, Lpxn, Selenos, Pde4c, Cnot1, Stat3, Arhgap44, Rps6ka6, Zfp366, Usp7, Nodal, Pdcd6, Tmem53,
Mstn, Ptprf, Snx6, Zdhhc18, Wdr24, Ptk2b, Gas6, Atf6b, Wnk2, Pip5kl1, Adgrg3, Zbtb7a, Tcim, Usp47, Lgmn, Pak5, Dok1, Dusp13b, Eny2, Cactin, Cul7, Pla2g6, Cavin3, Rgs21, Dlg5,
Nr4a2, Dusp3, Ahsg, Npc1, Pias2, Gipr, Irak2, Opa1, Plk3, Prkaa1, Ikbkg, Psmd10, Kank1, Amer1, Aplp1, Crkl, Gata4, Fbxw7, Gata2, Ccl5, Hsph1, Gper1, Hapstr1, Gnai1, Rffl,
Vasn, Grb10, Rgs1, Bicd1, Grid2, Gdf15, Laptm5, Vegfa, Drd2, Neurl1a, Eid2, Ghrl, Optn, Tkfc, Draxin, Sod2, Strap, Ajuba, Mapk14, Chd8, Ncoa5, Hdac2, Ror2, Mdk, Lats1,
Pik3cb, Ncor2, Git1, Nop53, Tnip2, Gas1, Ep300, Rps6kb2, Stk4, Bcl6, Ppara, Ddb1, Tert, Arhgap29, Cry1, Wdr91, Tnfaip1, Ifi35, Trp63, Mdm4, Gabrb3, Gdnf, Mettl3, Rhoh, Siglecg,
Grb14, Cd300lf, Pttg1ip, Wnt11, Gsk3a, Ppp2r1a, Pcgf2, Cntnap2, Ubash3a, Calm2, Oas1a, Wnt5b, Erbb3, Ctnna1, Jagn1, Palm3, Anxa5, Myoz1, Rgs12, Sh3glb1, Mir143, Rnf43, Arc, Gbp7, Dgki,
Nlrp3, Amer2, Kcnq4, Cgas, Fignl1, Dand5, Npvf, Calm3, Morn3, Nucb2, Wwc1, Appl1, Ccdc88c, Plek, Ptpn22, Tmc8, Pde7b, Epm2a, Hspa1a, Trim30a, Prdx2, Cnr1, Itga3, Cul1, Trim39,
Apela, Gnai2, Akt2, Adnp, Gsc, Capn1, Sike1, Ivns1abp, Uri1, Ncl, Arhgap30, Myoz2, Dusp19, Ckmt1, Alg13, Rab7, Atxn1, Hdac3, Dlk1, Dgkg, Ptprs, Flcn, Mmp12, Tgfb1, Nmur1,
Prkcz, Cilp, Dag1, Ppm1a, Gigyf2, Synj2bp, Ubash3b, Kremen1, Dusp8, Snai2, Twist1, Map3k20, Atxn7, Dnaja1, Fhl2, Nprl3, Tmem64, Rbbp7, App, Avpr1a, Elf1, Arrb2, Ecm1, Tnfaip6, Pin1rt1,
Cdh2, Sostdc1, Ppp3ca, Pias1, Ubqln2, Cby1, Cd3e, Brca1, Pmepa1, Mesp1, Tmem14a, Wwox, Lrp4, Ufd1, Oas1c, Slc35c1, Herc4, Prrt1, Ggnbp2, Prdm14, Mup1, Socs4, Nf2, Sox13, Avp,
Nmu, Cib1, Pdcd1, Crh, Casp8, Htra3, Dact3, Sall1, Fzd6, Mgrn1, Rubcn, Pparg, Rnf125, Faf1, Dnajb9, Faim2, Pycard, Tle2, Tmem88, Rassf2, Gjd3, Ly6g6e, Fcmr, Pkia, Trim32,
Ovol3, Herpud1, Skor1, Prkacb, Wnt4, Slc6a1, Ptpn1, Rasal3, Strn3, Csnk2a1, Mdga2, Mapk3, Ppef1, Cd160, Birc6, Htr6, Herc2, Tmem196, Higd1a, Agt, Tspo, Gata1, Dkkl1, Dnm1, Armc10,
Csk, Dlx2, Rasip1, Pde6a, Mest, Mrtfa, Ppp2cb, Egfr, Mefv, Vwc2, Pink1, Znfx1, Dusp9, Fgfrl1, Prdm16, Nherf4, Dusp7, Shisa3, Cdon, Psen1, Sesn3, Atad5, Fam89b, Klhl22, Tspan6,
Gnal, Yju2, Cd59a, Pde3b, Fnip1, Ythdf2, Ezr, Gfral, Nprl2, Prdm15, Drd1, Cgnl1, Foxo3, Npy1r, Zmynd11, Lep, Tax1bp1, Stambp, Fkbp1b, Apln, Men1, Wfs1, Phb1, Rph3al, Smad7,
Shh, Cd109, Mpv17l, Inhba, Sbno1, Cdc42se1, Spry4, Klk14, Glis2, Itprip, Timp2, Foxo1, Apoa1, Zfp536, Cd44, Ptpn11, Axin2, Lzts2, Kalrn, Stxbp1, Smarca4, Bmi1, Bend6, Trim40, Sytl4,
Cd74, Arhgap17, Rnf152, Dusp26, Aplnr, Cyp7b1, Wnt16, Skor2, Ogt, Ghsr, Pafah1b1, Ncoa2, Il1r2, Nedd4, H2bc21, Rps6ka1, Cth, Sorcs2, Atp2b4, Rgs2, Dusp2, Ppif, Stk25, Nol3, Gpr158,
Traip, Pdx1, Rbbp4, Igf1r, Sqstm1, Gria1, Pde4d, Hspb1, Magi2, Rnf126, Acaa2, Nlrc5, Tle4, Igtp, Cflar, Nrarp, Arhgap24, Slc25a5, Gdf3, Pfkl, Rbm12, Tab2, Map3k7, Grk2, Arg1,
Slc27a4, Tank, Nploc4, Megf8, Abhd6, Adm, Plekha1, Rictor, Slamf1, Fbxw11, Rabgef1, Tpbg, Adra1a, Pik3ip1, Tns3, Nlrx1, Sfrp1, Prkcb, Sox9, Itpr1, Smpd3, Pick1, Onecut1, Cyrib, Lefty1,
Dll4, Acvr1, Frmd8, Grid2ip, Srf, Ghitm, Smurf2, Il6st, Ptgs2os, Huwe1, Peli1, Atad3a, Itga1, Noc2l, Mup3, Itgav, Nos3, Mtm1, Fzd1, Pim1, Apcdd1, Ldlrad4, Fbxl2, Ppt1, Sec14l1,
Shank3, Mapk8ip1, Ffar4, Il1rl1, Tmbim1, Acp4, Rita1, Egr1, Mllt3, Wfikkn1, Adra1b, Enpp1, Anxa4, Hmgb2, Chordc1, Enpp3, Tyro3, Rbx1, Drd4, Pde11a, Tnip1, Bcl2l10, Dusp5, Ubr2, Itgb1bp1,
Tgfb3, Pld3, Lrrc32, Ripor1, Cdh1, Rab23, Cripto, Mvp, Btnl2, Htr2a, Taok3, Dusp4, Ghr, Cdk20, Ptch1, Myocd, Bche, Cdkn2d, Cnksr3, Sufu, Cav2, Pmch, Tbc1d10c, Dkk4, Spsb3,
Pld2, Hgf, Pin1, Tnk1, Aurkb, Irak1, Bmp2, Lfng, Kptn, Nup62, Nkx3-1, Homer3, Chek2, Atf3, Cxcl12, Gpr37l1, Cmya5, Mtmr4, Siva1, Bcl2l2, Osm, Otud3, Ube3a, Il12a, Fgf9,
Midn, Becn2, Tmem161a, Abl1, Parp10, Fermt1, Necab2, Mmp9, Mcl1, Ski, Ifi207, Cav1, Fgf2, Sox2, Marchf7, Cnr2, Jade1, Tmem131l, Otub1, Gja1, Tgfb2, Aars1, Tab3, Ddx3x, Pkhd1,
Tnfrsf4, Pfdn5, Tnfaip8l1, Adamtsl2, Crebrf, Sfrp2, Abcc8, Slc35f6, Sh3bp4, Plin5, Nphp3, Bmp7, Mup11, Pp2d1, Kif7, Traf3ip2, Trp73, Stk3, Dnaja3, Ubr5, Fam3d, Cadm4, Ackr3, Arhgap12, Zdhhc12,
Robo1, Obscn, Trim28, Ythdf3, Ndrg2, Nlk, Snca, Dusp1, Oprm1, Nr1d1, Ppp5c, Sco1, Csnk1a1, Clec12b, Arhgap42, Txndc12, Cat, Fcrl5, Ovol2, Ccdc3, Peg10, Castor2, Lamp2, Bcl2l12, Minar1,
Tnf, Dab2, Bag5, Rasa2, Rgs19, Sin3a, Smad4, Adra2a, Tfap2a, Lif, Pten, Hmox1, Nherf1, Glrx, Scg2, Usp20, Rasal1, Ptprt, Mfn2, Socs2, Rnf34, Tnr, Cxxc4, Bcl2, Tmed2,
Trim11, Hspg2, Sgms1, Mir675, Kdm6a, Tet1, Btn2a2, Ager, Slc8a1, Cygb, Dab2ip, Parp14, Peli2, Sesn1, Gpr161, Cabp1, Lox, Pde1a, Tarbp2, Dyrk1a, Mapkapk5, Oas3, Lztr1, Trex1, Phpt1,
Hspa8, Ufl1, Fbxw8, Rab11fip1, Kctd13, Mup4, Ptpru, Igfbp3, Notch4, Gabbr1, Tgfbr1, Pcbp4, Pde6c, Fbxo31, Cry2, Vps18, Dact2, Chrdl2, Cartpt, Ankrd6, Syk, Ltf, Dcst1, Apoe, Tprg1l,
Lmbrd1, Wif1, Crhbp, Usp25, Notch1, Bcl9l, Dicer1, Limd1, Nr1h4, Scyl2, Fktn, Ctla4, Trp53, Mtnr1a, Gnai3, Trim31, Rnf213, Nkx2-1, Fxn, Lect2, Spry1, Met, Akt1s1, Fgfr3, Icam1,
Tbx18, Eng, Trim67, Tbk1, Prkar1b, Tbx1, Meis3, Pbp2, Spart, Ddias, Pvrig, Rnf39, Sesn2, Nherf2, Fgl1, Ubr1, Pde1c, Adora1, Hspa1b, Srms, Prap1, Dusp10, Mat2a, Inha, Foxm1,
Chrna7, Scai, Clu, Nbl1, Ing1, Grm5, Rnf115, Dhrs3, Dact1, Oas1f, Calca, Ddit4, Arhgap22, G3bp1, Sap30, Smad5, Amfr, Qars1, Kctd1, Tsg101, Rtkn2, Adar, Ska1, Irs1, Stmn3,
Wwc2, Mir210, Actn3, Slc24a1, Rb1, Stap1, Il12b, Slc6a4, Rnf31, Leprot, Pias3, Prex2, Pde6b, Entrep1, Eno1, Rab11fip5, Ada, Epha7, Rgs7, Tbc1d1, Dll3, Gps2, Lrrc14, Agtr2, Asxl1,
Tle6, Naip5, Otud7b, Naip2, Samhd1, Kcnj6, Chp1, Kcnk9, Nfkbil1, Spred1, E130311K13Rik, Nfkbie, Bmal1, Tnfrsf23, Iqsec2, Tcf7l2, Mul1, Adam17, Socs5, Creb3l1, Trabd2b, Unc5b, Arhgap45, Prnp, Sema6a,
Ywhae, Fuz, Fem1a, Cbln1, Ctdspl2, Epn2, Snip1, Rps6kb1, Ell3, Agap2, Fbn1, Cdk12, Il19, Stk38, Pbld1, Rbpms2, Gabarap, Ppef2, Grina, Rbms3, Zc3h12a, Hey2, Mocs2, Rnf113a2, Mob4,
Gpc3, Cdh3, Notum, Esr1, Ngfr, Klhl31, Phip, Nlrp6, Them4, Itgb1, Nkiras2, Cblb, Kctd21, Nfkbia, Gpx1, Gpr108, Cd80, Rack1, Ptprd, Erfe, Dusp16, Hey1, Rho, Hcrt, Dusp22,
Atf4, Tle3, Dsg3, Styxl2, Tmem127, Irf4, Glra1, Apod, Frzb, Psmd9, Prkar1a, Nf1, Ranbp9, Vsnl1, Kctd11, Sh3bp1, Creb3, Tle7, Prmt5, Psme3, Ptpmt1, Sox17, Hhex, Ing2, Dyrk2,
Col2a1, Apc2, Runx2, Nkd1, Glg1, Cer1, Irak3, Atad1, Banf1, Tgfbr3, Aatf, Faiml, Ptprr, Inpp5e, Car3, Ubac2, Slit2, Ucp2, Cd5, Lrrc7, Adgra2, Invs, Adrb2, Mapkbp1, Ddit4l,
Vgll4, Faim, Pdia6, F2rl1, Ppp1r9a, Tmem170b, 1700017B05Rik, Shisa2, Myo5a, Twsg1, Epha5, Mkrn2, Drd5, Bfar, Gli1, Nfe2l2, Nono, Sap130, Ube2w, Shisa6, Prkn, Arf1, Dgkd, Rela, Rgs4,
Ier3, P2rx7, Slc39a8, Pik3r2, Cx3cr1, Deptor, Rora, Gpc1, Fgb, Kcnq1, Prex1, Fbp1, Stambpl1, Trim59, Mark3, Ppm1b, Erbin, Kcnb1, Dlx1, Nfatc4, Grm2, Nr0b1, Mif, Lrp6, Pdpk1,
Apc, Bax, Mtnr1b, Syvn1, Cit, Snai1, Dusp6, Cd22, Prkar2a, Gsdma3, Alpk2, Trem2, Ddit3, Il4, Dll1, Wtip, Pbk, Nmb, Sfrp5, Lrrk2, Zfp385a, Cd274, Klf4, Maz, Inpp5d,
Strip1, Fstl3, Calm1, Zfp592, Pias4, Ezh2, Tsc1, Tlr9, Dkk1, C1ql4, Oprl1, Fmr1, Skil, Crhr2, Rpgrip1l, Pyy, Mecom, Mdm2, Pawr, Cep63, Cyp26b1, Pid1, Hif1an, Marveld3, Sla2,
Gramd4, Zfp653, Ticam2, Tsc2, Gnao1, Znrf4, Prickle1, Mtor, Siah2, Usp4, Slmap, Cd300a, Cish, Brd4, Ikbip, Mrap, Lyn, Aim2, Tsku, Nxn, Naip6, Foxp1, Cnot2, Ptpre, Rnf167,
Neurod1, Trib3, Ceacam1, Muc1, Chga, Commd1, Rapgef4, Ndrg4, Nod2, Rab13, Oas1h, Trim60, Inpp5k, Rgs18, Gpatch3, Ybx3, Dgkz, Rgs14, Litaf, Ywhag, Peli3, Chmp6, Strn4, Pik3ap1, Camk2b,
Csf2, Bcl3, Map2k3, Dkk2, Srrm3, Lpar1, Spi1, Pde7a, Lemd2, Cyld, Hrg, Arid4a, Riok3, Grin2b, Sh2d1a, Ctnnb1, Ntrk2, Ywhab, Grik3, Pld4, Rrm2b, Hacd3, Ryr1, Il10, Nepn,
Edn1, Tnfaip3, Dab1, Nkx2-5, Pcdh17, Ndufaf2, Cthrc1, Fgf10, Tmprss6, Btrc, Nphp4, Cblc, Crtc3, Sirpa, Stk11, Ccar2, Nmi, Ccdc125, Il7, Tle1, Prelid1, Fbn2, Cd38, Tbx20, Mmp14,
Oas1d, Usp18, Stub1, Mapk8ip2, Spr, Vrk3, Prkcq, Rgs13, Gstp2, Heg1, Bpifb1, Marchf5, Fgf23, Ptgs2, Ptprc, Mir154, Hgs, Ube2d1, Lbh, Tlr4, Cbl, Vwc2l, Adipor1, Il1rn, Pip4k2b,
Otud4, Phlda3, Sap30l, Chst11, Fbln1, Raf1, Map2k5, Olfm4, Tax1bp3, Epha4, Gpr35, Plaur, Ripor2, Il17rd, Akt1, Bmper, Ppp2r3a, Mgll, Ar, Serpine2, Gli3, Grik1, Cdkn2a, Heyl, Dusp29,
Gpr155, Gclm, Prkaa2, Kctd6, Strip2, Pde9a, Socs1, Mdfi, Tnfrsf11b, Mapk7, Pirb, Lingo1, Nkiras1, Lmbr1l, Rptor, Lmna, Ptger3, Efna1, Phlpp1, Ctnnbip1, Pde8b, Drd3, Gria2, Nlrc3, Thy1,
Fst, Smurf1, Sirt3, Kank2, Veph1, Nr3c1, Per1, Dok2, Brms1l, Bdnf, Gmip, Rasa4, Vcp, Birc7, Chrna10, Vps25, Gpr182, Hipk3, Mmrn2, Dnm2, Sfrp4, Traf3ip1, Arap3, Hyou1, Irgm1,
Depdc5, Sall3, Grik2, Tnfrsf22, Endog, Cldn18, G2e3, Sh3rf1, Sorcs3, Npy5r, Rrn3, Klf7, Pck1, Jak2, Stat2, Stradb, Foxj1, Gstp1, Arid4b, Sar1a, Senp2, Cbfa2t2, Psenen, Tgif1, Samtor,
Ccdc22, Slc24a4, Tmsb4x, Park7, Ctnnd1, Rapgef1, Suds3, Nanog, Mdga1, Smad6, C1qtnf3, Gnaz, Fam120a, Mup5, Rgs5, Nck1, Aspn, Tmem278, Emilin1, Onecut2, Tjp2, Il36rn, Gnaq, Prkaca, Acvr1c,
Rnf149, Stmn1, Wnt1, Castor1, Kcnc4, Sulf2, Ephb2, Fga, Szt2, Ptpn2, Ash1l, Ikbkb, Cx3cl1, Tnip3, Lgr4, Adipoq, Fgg, Lax1, Socs3, Pibf1, Ptgir, Vps13a, Gpr21, Tspan15, Vdac2,
Hdac7, Pip4k2c, Defb21, Bmp5, Tpt1, Oas1e, Tulp3, Nr2f2, Pim3, Calr, Ncor1, Myoc, Madd, Vps11, Pde10a, Fyn, Igsf1, Gsk3b, Edn3, Yap1, Gdpd5, Pde4b, Cttn, Spry2, Rhoa,
Igf1, Ruvbl2, Agrp, Mrap2, Otud5, Snx25, Vhl, Pdcd4, Bicc1, Mcc, Cryba1, Ywhaz, Lgals3, Dcaf13, Prdm1, Smim30, Nos1, Padi2, Sh3gl2, Pde1b, Grk4, Traf6, Abhd8, Pou5f1, Tacr2,
Ankrd26, Spred3, Bid, Spaar, Clock, Mpig6b, Fkbp5, Prmt1, Abca7, Aars2, Sdhaf2, Hdac1, Nog, Six3, Ska3, Cadm1, Pip4k2a, Smpd1, Arrdc1, Foxh1, Tle5, Igbp1, Bdkrb2, Ccnc, Kics2,
Sorl1
